regulation of binding (GO:0051098)
Homo sapiens, miEAA, GO Annotations indirect mature

microRNAs (98):
- hsa-let-7a-3p
- hsa-let-7b-3p
- hsa-let-7f-1-3p
- hsa-let-7f-2-3p
- hsa-let-7g-5p
- hsa-miR-106a-3p
- hsa-miR-106a-5p
- hsa-miR-1185-1-3p
- hsa-miR-1185-2-3p
- hsa-miR-122-5p
- hsa-miR-1228-3p
- hsa-miR-125a-5p
- hsa-miR-1266-3p
- hsa-miR-1267
- hsa-miR-128-3p
- hsa-miR-130a-3p
- hsa-miR-132-3p
- hsa-miR-1324
- hsa-miR-144-3p
- hsa-miR-145-5p
- hsa-miR-146a-5p
- hsa-miR-148a-3p
- hsa-miR-155-5p
- hsa-miR-15b-5p
- hsa-miR-17-5p
- hsa-miR-181a-5p
- hsa-miR-185-5p
- hsa-miR-188-5p
- hsa-miR-18a-5p
- hsa-miR-18b-5p
- hsa-miR-192-3p
- hsa-miR-196a-3p
- hsa-miR-19b-3p
- hsa-miR-200a-3p
- hsa-miR-200b-3p
- hsa-miR-203a-3p
- hsa-miR-205-5p
- hsa-miR-206
- hsa-miR-21-5p
- hsa-miR-211-5p
- hsa-miR-2115-3p
- hsa-miR-212-3p
- hsa-miR-2276-5p
- hsa-miR-24-3p
- hsa-miR-27a-3p
- hsa-miR-27b-3p
- hsa-miR-29b-1-5p
- hsa-miR-29b-3p
- hsa-miR-300
- hsa-miR-323a-3p
- hsa-miR-324-3p
- hsa-miR-324-5p
- hsa-miR-329-3p
- hsa-miR-361-5p
- hsa-miR-3613-3p
- hsa-miR-362-3p
- hsa-miR-371a-5p
- hsa-miR-372-5p
- hsa-miR-374a-3p
- hsa-miR-381-3p
- hsa-miR-422a
- hsa-miR-425-5p
- hsa-miR-4469
- hsa-miR-4502
- hsa-miR-4666a-3p
- hsa-miR-4757-5p
- hsa-miR-4789-5p
- hsa-miR-484
- hsa-miR-486-5p
- hsa-miR-495-5p
- hsa-miR-503-3p
- hsa-miR-503-5p
- hsa-miR-505-3p
- hsa-miR-5089-3p
- hsa-miR-548av-3p
- hsa-miR-548g-3p
- hsa-miR-5680
- hsa-miR-5702
- hsa-miR-574-3p
- hsa-miR-590-5p
- hsa-miR-6072
- hsa-miR-624-3p
- hsa-miR-633
- hsa-miR-642a-5p
- hsa-miR-6501-5p
- hsa-miR-652-3p
- hsa-miR-663a
- hsa-miR-6744-3p
- hsa-miR-675-5p
- hsa-miR-6891-3p
- hsa-miR-6892-3p
- hsa-miR-7152-5p
- hsa-miR-744-5p
- hsa-miR-8485
- hsa-miR-93-5p
- hsa-miR-937-5p
- hsa-miR-944
- hsa-miR-98-3p
